PD229128
Homo sapiens, Probes & Drugs

Targets (8):
- AMPC: biochemical pActivity 4.75
- KMT2A (lysine methyltransferase 2A): biochemical pActivity 5.05
- LMNA (lamin A/C): biochemical pActivity 4.45
- MEN1 (menin 1): biochemical pActivity 5.05
- NPSR1 (neuropeptide S receptor 1): biochemical pActivity 6.2
- RAB9A (RAB9A, member RAS oncogene family): biochemical pActivity 5.5
- RORC (RAR related orphan receptor C): biochemical pActivity 4.72
- TSHR (thyroid stimulating hormone receptor): biochemical pActivity 5.2
